CDC25B
Homo sapiens, miEAA, miRTarBase mature

microRNAs (39):
hsa-let-7a-5p, hsa-miR-1200, hsa-miR-1268a, hsa-miR-1268b, hsa-miR-143-3p, hsa-miR-148a-3p, hsa-miR-26b-5p, hsa-miR-296-3p, hsa-miR-3065-3p, hsa-miR-3148, hsa-miR-3201, hsa-miR-3662, hsa-miR-3688-3p, hsa-miR-3907, hsa-miR-425-5p, hsa-miR-4324, hsa-miR-4708-5p, hsa-miR-4733-3p, hsa-miR-4770, hsa-miR-4791, hsa-miR-5186, hsa-miR-5187-5p, hsa-miR-520a-5p, hsa-miR-525-5p, hsa-miR-526b-5p,
hsa-miR-544b, hsa-miR-585-3p, hsa-miR-593-5p, hsa-miR-6088, hsa-miR-642a-3p, hsa-miR-642b-3p, hsa-miR-6507-3p, hsa-miR-6728-5p, hsa-miR-6744-5p, hsa-miR-6804-5p, hsa-miR-7-5p, hsa-miR-744-5p, hsa-miR-8076, hsa-miR-892c-5p
